SPAG16
Homo sapiens, miEAA, miRTarBase mature

microRNAs (13):
hsa-miR-1224-3p, hsa-miR-1260a, hsa-miR-1260b, hsa-miR-150-5p, hsa-miR-2116-3p, hsa-miR-3662, hsa-miR-4691-5p, hsa-miR-4713-5p, hsa-miR-532-3p, hsa-miR-6507-3p, hsa-miR-651-3p, hsa-miR-6792-3p, hsa-miR-6828-5p
